Disease: Visceral Myopathy 2
Species: Rattus norvegicus
Database: Rat Genome Database disease ontology annotations
Description: Characterized by gastrointestinal symptoms resulting from intestinal dysmotility and paresis, including abdominal distention, pain, nausea, and vomiting. Caused by heterozygous mutation in the MYH11 gene on chromosome 16p13. (OMIM)
Identifier: DOID:9009175
Synonyms: VSCM2
Parent terms: is a Familial Visceral Myopathy
Evidence codes: ISO sequence orthology

Genes annotated directly (1):
- Myh11 (myosin heavy chain 11): ISO from OMIM; ISO from ClinVar PMID:16199547
